hyperphosphatasia with impaired intellectual development syndrome 3
Rattus norvegicus, Alliance of Genome Resources disease annotations

A hyperphosphatasia with impaired intellectual development syndrome that has material basis in homozygous or compound heterozygous mutation in the PGAP2 gene on chromosome 11p15.

Identifier: DOID:0070435
Synonyms: GLYCOSYLPHOSPHATIDYLINOSITOL BIOSYNTHESIS DEFECT 8; GPIBD8; HPMRS3; HYPERPHOSPHATASIA WITH INTELLECTUAL DISABILITY SYNDROME 3; Hyperphosphatasia with Mental Retardation Syndrome 3; MENTAL RETARDATION, AUTOSOMAL RECESSIVE 17
Parent terms: is a hyperphosphatasia with impaired intellectual development syndrome
Evidence codes: IEA electronic annotation

Associated genes (1):
- Pgap2 (post-GPI attachment to proteins 2): implicated via orthology, IEA based on PGAP2 (Hsa)
